5'-3' DNA helicase activity
Xenopus tropicalis, Gene Ontology annotations

Unwinding a DNA helix in the 5' to 3' direction, driven by ATP hydrolysis.

Identifier: GO:0043139
Synonyms: 5' to 3' DNA helicase activity; ATP-dependent 5' to 3' DNA helicase activity; ATP-dependent 5'-3' DNA helicase activity
Parent terms: is a DNA helicase activity
Aspect: molecular function
Evidence codes: IBA biological aspect of ancestor; IEA electronic annotation

Genes annotated directly (3):
- helb (helicase (DNA) B): enables, IBA
- ighmbp2 (immunoglobulin mu DNA binding protein 2): enables, IBA
- helz2 (helicase with zinc finger 2, transcriptional coactivator): enables, IBA

Genes annotated directly: enables, IEA (6):
brip1 ddx11 ercc2 pif1 twnk zgrf1
